Organism: Homo sapiens
Source: DisGeNET, all sources
Class: Mental or Behavioral Dysfunction

Score 0.3 or more (6):
- C9 (complement C9)
- CES1 (carboxylesterase 1)
- PENK (proenkephalin)
- TTC9 (tetratricopeptide repeat domain 9)
- NAV3 (neuron navigator 3)
- BMPER (BMP binding endothelial regulator)

Score below 0.1, mostly text-mined (1):
OPRM1

Disease: Narcotic Dependence
UMLS: C1527402
